Transcription factor: ZNF394 (zinc finger protein 394)
Species: Homo sapiens
Database: ChEA3, GTEx co-expression library
Content: the 300 genes whose expression follows the factor's most closely across GTEx samples

Co-expressed genes (300):
HCST, RELT, ANXA2R, HBA2, HBB, FMNL1, RNASEK, PCED1B-AS1, LCP2, ZNF586, ADAM8, CYTIP, TREM1, LSP1, IL2RG, PIK3R5, IL12RB1, C5AR1, WAS, TAGAP, GRAP2, AOAH, TNFSF8, TSPAN32, RHOG,
GMIP, PSTPIP1, RIN3, HLA-B, NCR1, GRK6, SHISAL2A, SYTL3, ADGRG3, RAC2, DOK2, GPSM3, ZBP1, CD244, CD96, SP110, CD7, PRAM1, DENND1C, FGD3, SNX20, CD300LB, VAV1, CD300A, PADI4,
FERMT3, LAPTM5, ARRB2, RAB44, SEMA3F-AS1, GTPBP1, ELL, MEFV, PPCDC, SLA2, CEACAM3, ARHGAP45, TGFB1, ACAP1, TBC1D10C, PYHIN1, PILRA, UBALD2, UBASH3A, PATL2, NINJ1, TLE3, STK17B, CD300C, KLRD1,
GZMM, STK10, DEF6, SIGLEC7, RMC1, SNORD89, TXK, TBX21, NFKBID, CD40LG, RNF166, THEMIS2, ELF4, BIN2, FCAR, ITGB2-AS1, DHX34, HCAR3, CRTC2, KLRB1, PXN-AS1, CD2, R3HDM4, TMIGD2, APOBR,
VASP, ARHGAP25, CD247, CD3D, BIN3, TRAF3IP3, NUTM2B-AS1, HBD, AGO2, SAMD3, NCR3, SIPA1, SIRPB1, ARAP1-AS2, FCN1, RUBCNL, PPP1R18, TMEM71, LINC02481, LRRC25, CXorf38, CFP, LILRB3, ZDHHC18, SCML4,
CARD19, CD6, LCK, ITGAL, RNF149, SH2D2A, TRAT1, PIK3CG, CYTH4, AKNA, CD3G, CD5, H2BC4, ARHGAP9, RAB8A, SIRPG, TNFRSF1B, IKZF1, SPI1, CD3E, ICOS, ZAP70, NCF2, PLEK, CD8B,
LINC00528, CD101, MYO1F, ADGRE5, CCR4, GPR132, GLA, LST1, CD37, FYB1, ARHGAP30, INE1, ITGB2, DEDD2, CDC42SE1, GZMB, CD300LF, ADGRE3, PELATON, KLRK1, GFI1B, GPR65, C19orf38, TIGIT, ISG20,
CEACAM21, HSH2D, UNC13D, CD300E, LYN, OSCAR, LITAF, STX11, RASAL3, C5AR2, PLAUR, SH3BGRL3, FCRL6, NLRP3, RNF113A, PGS1, TREML3P, CDA, TBC1D25, C11orf21, OSM, RGS19, MCTP2, CTSW, LILRB2,
FLT3LG, DOK3, ADAMTSL4-AS1, POU5F1P3, LINC00937, HCAR2, ITGAM, KLRF1, CLEC4A, NKG7, TYROBP, H2AC20, BST1, PGLYRP1, CD33, VNN3P, APBB1IP, LIMD2, BACC1, PPP4C, SIGLEC5, WIPF1, COTL1, NCF1, PIAS1,
SASH3, RARA-AS1, TEPSIN, MXD3, LUCAT1, RGL4, LILRA1, FAM157A, USP15, SH2D1A, FXYD5, ABI3, VSTM1, DGCR11, MYD88, ITK, RASGRP4, USP4, NHSL2, LINC02273, H3-3A, SHKBP1, PHF12, ANKRD44, LPAR2,
TBXAS1, MOB3A, CMTM7, FASLG, QTGAL, ARHGAP15, GZMK, RIT1, ADGRE2, C1orf162, NCF1B, ITGAX, NCF4, LY9, DENND3, MYO1G, IGFLR1, SIGLEC14, PDE6G, APOBEC3A, NCF1C, VTI1A, SELPLG, RHOF, AP5B1,
SLFN12L, INPP5D, CASP8, RAB43, FGR, GZMA, KCNA3, HLA-J, RARA, CSF2RA, S100Z, IL27RA, RIPOR2, SEPTIN1, GATA1, SAMSN1, GNGT2, TLR2, CD53, LCP1, SPNS3, TNFSF13B, MXD1, GPR141, NRM
